Drugs and their targets in the Therapeutic Target Database (DSigDB)
Organism: Homo sapiens

Olomoucine II: inhibitor of CDK2
Aminopurvalanol: inhibitor of CDK2
5-hydroxynaphthalene-1-sulfonamide: inhibitor of CDK2
Isopentenyladenine: inhibitor of CDK2
N-(5-CYCLOPROPYL-1H-PYRAZOL-3-YL)BENZAMIDE: inhibitor of CDK2
bohemine: inhibitor of CDK2
4-[[6-(2,6-dichlorobenzoyl)imidazo[1,2-a]pyridin-2-yl]amino]benzenesulfonamide: inhibitor of CDK2
N-phenyl-1H-pyrazole-3-carboxamide: inhibitor of CDK2
1-AMINO-6-CYCLOHEX-3-ENYLMETHYLOXYPURINE: inhibitor of CDK2
4-(2,4-DIMETHYL-1,3-THIAZOL-5-YL)PYRIMIDIN-2-AMINE: inhibitor of CDK2
Lysine Nz-Carboxylic Acid: inhibitor of CDK2
9H-Purin-6-amine, 9-(1-methylethyl)-N-(phenylmethyl)-: inhibitor of CDK2
6-(cyclohexylmethoxy)-N-phenyl-7H-purin-2-amine: inhibitor of CDK2
AT7519: inhibitor of CDK2; drug s of CDK2
N-(4-sulfamoylphenyl)-1H-indazole-3-carboxamide: inhibitor of CDK2
TRIAZOLOPYRIMIDINE: inhibitor of CDK2
CHEMBL1088704: inhibitor of CDK2, CCNE1
CHEMBL1086662: inhibitor of CDK2, CCNE1
CHEMBL1086950: inhibitor of CDK2, CCNE1
CHEMBL386422: inhibitor of CDK2, CCNE1
CHEMBL1087073: inhibitor of CDK2, CCNE1
CHEMBL1087739: inhibitor of CDK2, CCNE1
AGN-PC-07NG0O: inhibitor of CDK2, CCNE1
CHEMBL1087074: inhibitor of CDK2, CCNE1
CHEMBL1086811: inhibitor of CDK2, CCNE1
CHEMBL1087075: inhibitor of CDK2, CCNE1
AGN-PC-07NG0P: inhibitor of CDK2, CCNE1
CHEMBL1086701: inhibitor of CDK2, CCNE1
CHEMBL1099029: inhibitor of CDK2, CCNE1
CHEMBL1099039: inhibitor of CDK2, CCNE1
CHEMBL1098686: inhibitor of CDK2, CCNE1
5-nitroindirubin-3'-oxime: inhibitor of CDK2, CCNE1
JNJ-7706621: inhibitor of CDK2, CDK1
10Z-Hymenialdisine: inhibitor of CDK2, CDK1, CDK5
UNII-926F8X7TNO: multitarget of CDK2, CDK4, CDK1; inhibitor of CDK2, CDK4, CDK1; drug s of CDK2, CDK4, CDK1
MKC-1: multitarget of CDK2, CDK4, CDK1; inhibitor of CDK2, CDK4, CDK1; drug s of CDK2, CDK4, CDK1
Capridine-beta: multitarget of CDK2, CDK4, CDK6; inhibitor of CDK2, CDK4, CDK6; drug s of CDK2, CDK4, CDK6
olomoucine: inhibitor of CDK2, CDK5, MAPK1
SU9516: inhibitor of CDK2, CDK5, RET
BMS-387032: multitarget of CDK2, CDK7, CDK9; inhibitor of CDK2, CDK7, CDK9; drug s of CDK2, CDK7, CDK9
